# layer 2 of LPrP cortex

Organism: Mus musculus
Source: Enrichr library Allen Brain Atlas
Set type: genes expressed above or below the brain average in a brain structure
Resource: http://www.brain-map.org/

Up-regulated or higher (301):
Abcg8, Abhd16a, Acer1, Aco1, Actr2, Adcy6, Adora2b, Adrb1, Aipl1, Akirin1, Alkbh2, Alkbh8, Ankrd13c, Ap3s1, Apob, Arsb, Astl, Atoh8, B4galt6, Bcl7c, Bmp4, Bmx, Brpf3, Btla, C10ORF35,
C10ORF90, C11ORF57, C12ORF66, C19ORF67, C4ORF26, C5ORF52, CALML5, Cpb2, Casp3, Ccdc39, Ccne1, Cd19, Cdhr1, Cebpa, Cetn2, Clk2, Cmpk1, Cnot1, Cntn5, Commd10, Cpa5, Cpped1, Crh, Crk, Cry2,
Cyp1a1, Dab1, Dab2ip, Dhrs11, Dhrs3, Dhx34, Disc1, Dkk2, Dr1, Dus4l, E2f3, Ebna1bp2, Ecd, Efl1, Egfl8, Egr4, Eipr1, Endou, Entpd1, Epha10, Epha3, Epha5, Epha6, Epha7, Erc2,
Ercc4, Ern2, Espnl, Evi2b, Fam120c, Fam3c, Fat1, Fbf1, Fbxo34, Fbxo45, Fem1a, Ffar2, Filip1, Fjx1, Fli1, Fras1, Frzb, Fsd2, Fyb2, Gadd45g, Galk2, Gask1a, Gipc1, Glis1, Gnat3,
Grem2, Grpr, Gtf2h4, Hes1, Hic1, Hint2, Hip1, Hipk4, Hmbs, Hs3st1, Hspa1l, Ift56, Il12a, INS, Irag2, Irgc, Itga11, Itga2b, Itgav, Kctd11, KIAA0101, Klk12, Klk5, Kng1, Lamc1,
Lamc2, Lars2, Lgals12, Lhfpl1, Lime1, Lins1, Lonrf3, Lrriq1, Lrrn4cl, Lsm14b, Mak16, Map4k1, Mdc1, Med10, Mindy4, Mmadhc, Mgat2, MORC2, Mrpl27, Mrpl44, Mrps5, Mtx2, Muc20, Mxd4, Mybph,
Myh3, Myo1f, Nab1, Nagk, Nanos2, Nav1, Ndst2, Ndst4, Negr1, Nfya, Nmt2, Npbwr1, Npepl1, Nptx2, Nr0b1, Nrtn, Nsun5, Nt5c2, Nudt14, Nvl, Ocrl, Olfm1, Omg, Oprk1, OR2T8,
Otud6a, Otud7b, P2rx1, P2ry14, Padi2, Padi4, Pax4, Pcdha9, Pcdhb14, Pcif1, Pcsk9, Pde4b, Pde6d, Pdgfa, Pex5, Phf21b, Phyhipl, Pibf1, Pick1, Pid1, PIH1D3, Pik3ap1, Pik3r5, Pitx3, Pkn1,
Plk4, Ccn3, Pnlip, Podnl1, Pold4, Polr2k, Ppfibp1, Ppm1g, Ppp1ca, Ppp1r13b, Ppp2ca, Ppp2r2c, Prex1, Prkcq, Prpf39, Prr15l, Ptn, Ptpn6, Ptprg, Ptx3, Rab43, Rab9, Rabif, Rars2, Rgs14,
Rnf130, Rnf138, Rprm, Rrad, Rsrc1, Runx3, Samd4b, Sbsn, Scn11a, Selplg, Septin10, Septin5, Sh3gl3, Sh3kbp1, Shank2, Siglecg, Six1, Slc17a4, Slc22a1, SLC22A24, Slc35a4, Slc35a5, Slc68a1, Slc9a4, Slc9a9,
Slpi, Snx18, Speg, Spem1, St14, Stx11, Synpo2l, Syt17, Tafa2, Tcerg1, Tctn2, Tfdp1, Tfec, Tll2, Tlx2, Tmem120b, Tmem247, Tmem40, Tmod4, Tox3, Trappc2l, Trps1, Tssk2, Twist2, Txndc15,
Tyrobp, Tyw2, UGT2B10, Usp10, Usp16, Usp21, Vps37a, Blm, Vps52, Xirp2, Xkr7, Xpc, Xrcc6, Zbtb34, Zbtb48, Zc3h12a, Zfp346, Zfp366, Zfp410, Zfp524, Zfp697, Zfp830, Zmynd15, ZNF446, ZNF595,
ZNF777

Down-regulated or lower (300):
Rnf13, Plcb4, Stk32a, Cfh, Lgals3bp, Lcn9, Shd, Hemk1, Kctd8, Emb, Pla2g7, Acss2, ZNF627, Lmf1, Sparc, Srebf1, Fgfr1, Ccdc146, Hjurp, Ca2, Pappa, Cp, Syt15, Dsg3, Ankrd55,
Atp13a4, Ak4, Ctif, C16ORF13, Pacs2, Wnt6, Tpcn2, Wnt2b, Il6st, Camp, Itga8, Pik3ca, Msto1, Usp54, Avpr2, Cd82, Ddx31, Hvcn1, Cd63, P2rx5, Abat, Spast, Kcnh8, Ntn4, Isca2,
Ddx55, Edil3, ZNF559-ZNF177, Hopx, Mrps11, Tspan8, Nrbp1, Aatk, Arhgef10, Ankrd24, Cyp27a1, Dlec1, Cmtm5, Hes7, Bend6, Glra1, Gpr139, Ltbp3, Nbas, Or51s1, Pappa2, Agbl1, Ahcyl2, Dennd1b, Thsd4,
Osbpl9, Odf4, Glrx5, Or4c3, Serpinf1, Mobp, Magee2, Dennd4b, Scn7a, C21ORF62, Cldnd2, Galm, Plekhg2, Cbln4, Fbxl13, Smarcd2, Rasgrp3, Nova1, Tektl1, Steap2, Mc3r, Ache, Avil, Met, Prkaa1,
Txnrd1, Nkain4, Calb2, Spo11, Anxa1, Rarres2, Get1, Kcnj13, Igsf5, Sntb1, Cryba4, Pcolce, Csf1, Slc23a3, Akap12, Fads6, Mael, Prpsap2, Pld5, Cryab, Gramd2b, Phldb2, Sord, Mki67, Tspan2,
Ndrg1, Mtm1, Pigt, B3galt5, Cdnf, P2rx6, Syt8, Tmem239, Kcnj10, Amy2b, Kcng4, Slc4a9, Ptgds, Clic3, Arhgef40, Enpp4, Klk6, Anxa5, Or51a7, TRIM6-TRIM34, Or6f1, Ildr1, Amigo2, Slc11a2, Usp25,
Pgm3, Ush2a, Mid1, Tubb1, TAS2R13, Maged2, Kcng2, Trpm6, Aspa, Uck1, S100b, Itga3, Gsn, Selenop, C3ORF20, ZNF726, Hepacam, Ezr, Gjb6, Cmtm8, Osbpl7, Phactr4, Tmem41a, Esyt1, Spag4,
Ttyh2, Mrps15, Rab9b, Hcn4, Fnta, Ttc38, Minar1, Trmu, Serpind1, Krtdap, Tead1, C14ORF93, Slc25a15, Lrrc3c, Atp7b, Il10ra, Cd207, Higd1a, Zbtb49, Pank2, Igf2, Usp40, Agtrap, Rassf4, Taok2,
Baz2b, Aicda, Il1r1, Or51e1, Pyroxd2, Plod1, Tbc1d4, Adgre5, Podxl2, C1ql2, Slc25a34, Hyal4, Prkra, Fchsd2, Dock11, Or2b11, Cgn, Slc2a4, Nsmaf, Slc22a4, Acbd3, Pmp22, Ghrh, Bcam, ZNF566,
Iqsec1, Irag1, Prr5l, Crygd, Hormad1, Ccdc38, Sema4g, Ccdc61, Ttc4, Stard9, Vamp1, Il17rb, Dpysl3, Micall2, Tspan12, Itih3, Isl1, Ahnak, Mag, Rp1, S100a16, Phf20, Gpr101, Cxxc4, CSHL1,
Capn2, Lpar1, Or52b4, Fzd6, Nenf, Kctd5, Arhgap12, Glp1r, Lvrn, Plg, Ebf3, Adipor2, Grb10, Crebl2, Prdx1, Ret, Rab20, Pals2, Snx22, Gatm, Adgrv1, Tmem190, Tsc22d3, Rttn, Dcn,
Kcnj8, Nkain3, Avp, Lrig1, Ttk, Plcb2, Dnmt3b, Vwce, FAM127A, Plekhh1, Parva, Cfl2, Gbx2, Acadl, Cpxm1, Fuz, Gys2, Tmbim4, Psmd5, Cd151, Cldn7, Elovl5, Dcst1, Gpc4, Vwf
